Naive CD4+ T cell, Bronchial vessel
Homo sapiens, CellMarker 2.0

Cell Ontology: CL:0000895
Papers: A molecular cell atlas of the human lung from single-cell RNA sequencing. Nature 2020 (PMID 33208946)
Tissue: Bronchial vessel
Condition: normal

Marker genes (4):
- CD3E (CD3 epsilon subunit of T-cell receptor complex): experiment (PMID 33208946)
- CCR7 (C-C motif chemokine receptor 7): experiment (PMID 33208946)
- LEF1 (lymphoid enhancer binding factor 1): experiment (PMID 33208946)
- CD4 (CD4 molecule): experiment (PMID 33208946)
